Organism: Macaca mulatta
Source: Gene Ontology annotations
Aspect: biological process
Evidence codes: IEA electronic annotation

Genes annotated directly (1):
- PRICKLE1 (prickle planar cell polarity protein 1): involved in, IEA

GO term: glial cell growth
Growth of glial cells, non-neuronal cells that provide support and nutrition, maintain homeostasis, form myelin, and participate in signal transmission in the nervous system.
Identifier: GO:0042065
Parent terms: is a developmental cell growth; part of gliogenesis
